Relations of Homo sapiens FGF22 in MSigDB transcription factor motif sets, through Pathway Commons

FGF22 has its expression controlled by SP1; TCF3.